# intrahepatic cholestasis of pregnancy 1

Organism: Xenopus laevis
Source: Alliance of Genome Resources disease annotations
Evidence codes: IEA electronic annotation

An intrahepatic cholestasis of pregnancy characterized by autosomal dominant inheritance that has material basis in mutation in the ATP8B1 gene on chromosome 18q21.

Associated genes (2):
- atp8b1.S (ATPase phospholipid transporting 8B1 S homeolog): implicated via orthology, IEA based on ATP8B1 (Hsa)
- atp8b1.L (ATPase phospholipid transporting 8B1 L homeolog): implicated via orthology, IEA based on ATP8B1 (Hsa)

Identifier: DOID:0070228
Synonyms: ICP1; pregnancy related cholestasis 1
Parent terms: is a autosomal dominant disease; is a intrahepatic cholestasis of pregnancy
